DNA methylation-dependent constitutive heterochromatin formation
Macaca mulatta, Gene Ontology annotations

Formation of constitutive heterochromatin by a pathway that includes methylation of genomic DNA such as CpG islands.

Identifier: GO:0006346
Synonyms: DNA methylation-dependent heterochromatin assembly; DNA methylation-dependent heterochromatin formation
Parent terms: is a constitutive heterochromatin formation
Child terms with annotated genes: gene silencing by piRNA-directed DNA methylation (10)
Aspect: biological process
Evidence codes: IBA biological aspect of ancestor; IEA electronic annotation

Genes annotated directly (2):
- HELLS (helicase, lymphoid specific): involved in, IEA; IBA
- MBD2 (methyl-CpG binding domain protein 2): involved in, IBA; IEA

Genes annotated directly: involved in, IEA (11):
DNMT3A DNMT1 EHMT2 TRIM28 SETDB1 BEND3 PPM1D DNMT3L ATF7IP SMARCA5 ZNF304

Genes annotated directly: involved in, IBA (6):
MBD3, MBD1, MBD3L1, A0A5F8ART4, SUZ12, LOC705273

Further genes annotated to more specific terms (8):
- C19H19orf84 (chromosome 19 C19orf84 homolog)
- FKBP6 (FKBP prolyl isomerase family member 6 (inactive))
- MAEL (maelstrom spermatogenic transposon silencer)
- PIWIL2 (piwi like RNA-mediated gene silencing 2)
- SPOCD1 (SPOC domain containing 1)
- TDRD1 (tudor domain containing 1)
- TDRD5 (tudor domain containing 5)
- TDRD9 (tudor domain containing 9)
